Organism: Candida dubliniensis CD36
Source: Gene Ontology annotations
Aspect: biological process
Evidence codes: IEA electronic annotation

Genes annotated directly (2):
- CD36_11150 (uncharacterized protein): acts upstream of or within, IEA
- DCP2 (decapping enzyme complex catalytic subunit): acts upstream of or within, IEA

GO term: nuclear-transcribed mRNA catabolic process, nonsense-mediated decay
The nonsense-mediated decay pathway for nuclear-transcribed mRNAs degrades mRNAs in which an amino-acid codon has changed to a nonsense codon; this prevents the translation of such mRNAs into truncated, and potentially harmful, proteins.
Identifier: GO:0000184
Synonyms: mRNA breakdown, nonsense-mediated decay; mRNA catabolic process, nonsense-mediated; mRNA catabolism, nonsense-mediated; mRNA degradation, nonsense-mediated decay; nonsense-mediated mRNA decay; nuclear mRNA catabolic process, nonsense-mediated decay
Parent terms: is a nuclear-transcribed mRNA catabolic process
